Organism: Homo sapiens
Source: Harmonizome dataset CCLE Cell Line Gene CNV Profiles
Set type: cell line
Association: gene-cell line associations by copy number variation of gene across cell lines
Measurement: copy number variation by microarray

High copy number (193):
FAM90A1, FAM86FP, DEFA10P, KLRC2, ORM2, IKBKB, SORL1, H2BW1, SC5D, H2BW2, CACTIN, FZR1, TBXA2R, CACTIN-AS1, GIPC3, DOHH, HMG20B, TEKTIP1, MFSD12, PIP5K1C, TJP3, ZFR2, SMIM24, APBA3, MATK,
MRPL54, RAX2, RGPD4-DT, PRB1, MIR637, DAPK3, EEF2, SNORD37, NMRK2, ATCAY, S1PR4, GNA15, GNA11, TLE6, SGTA, DIRAS1, ZNF556, ZNF555, SLC39A3, THOP1, ZNF554, ZNF77, ZNF57, TLE5, TLE2,
ZBTB7A, PIAS4, NFIC, NCLN, CELF5, RHEX, MAP2K2, CREB3L3, SIRT6, PLEKHJ1, SF3A2, MIR1227, AMH, MIR4321, PEAK3, OAZ1, JSRP1, ADAMTS7P1, GOLGA6L10, EFNA2, FAM174C, ZNRF4, PTPRS, PCSK4, ADAMTSL5,
REEP6, PLK5, C19orf25, MBD3, MEX3D, APC2, LSM7, ANKRD24, GADD45B, DOT1L, LINGO3, LMNB2, TIMM13, MUM1, CIRBP, CIRBP-AS1, GAMT, DAZAP1, UQCR11, SPPL2B, TMPRSS9, EBI3, NDUFS7, GGT3P, RPS15,
TTTY22, TMSB15B, ABHD17A, BTBD2, MIDN, ATP5F1D, HCN2, POLRMT, FGF22, RNF126, BSG, CSNK1G2-AS1, TCF3, SCAMP4, ADAT3, CSNK1G2, KLF16, TMIGD2, FSD1, SHD, GPX4, YJU2, GNG7, SBNO2, GZMM,
CDC34, CBARP, TICAM1, MIR4747, ARHGAP45, POLR2E, ATP8B3, IZUMO4, AP3D1, EEF1DP3, PRSS57, FSTL3, DPP9-AS1, DPP9, UHRF1, MPND, STAP2, LOC100288123, MIR1909, REXO1, STK11, MIR7-3, MIR7-3HG, FEM1A, C2CD4C,
MOB3A, CNN2, MISP, SHC2, PALM, SH3GL1, ARRDC5, PLIN3, KDM4B, ONECUT3, GRIN3B, TMEM259, WDR18, MKNK2, SLC25A37, ABCA7, UBXN6, MIR4746, CHAF1A, MIR4745, PTBP1, MIR3187, PLPPR3, PLPP2, CFD,
ELANE, PRTN3, AZU1, HDGFL2, MIER2, ARID3A, PLIN4, TPGS1, CIMAP1D, MADCAM1, ORM1, KISS1R, LRG1, R3HDM4, MED16, PLIN5, SEMA6B, CDYL2

Low copy number (354):
GNG4, TXNRD3, RAD54L, OR2T2, RPS7P5, MIR4677, LINC01341, AHCTF1, OR2M1P, OR2T8, OR2L8, OR6F1, MIR3916, OR2W3, OR2AK2, NLRP3, OR13G1, GCSAML, OR2G2, OR2C3, OR2W5, GCSAML-AS1, OR2G3, LINC02897, ZNF496,
ZNF669, VN1R5, OR1C1, MIR1537, LGALS8-AS1, HEATR1, ERO1B, EDARADD, CLCN5, B3GALNT2, TBCE, GGPS1, ARID4B, HNRNPU, LINC01205, LINC00488, C3orf85, DPPA4, DPPA2, COX20, OR5H14, OR5AC2, OR5H1, OR5H15, OR5H2,
OR5H6, OR5K4, OR5K1, CLDND1, GPR15, OR5K2, ST3GAL6-AS1, ST3GAL6, OR5K3, LINC00879, LYST, OPN3, EXO1, CHML, MAP1LC3C, KMO, LINC01139, FH, OR2L2, OR2L5, ZBTB11-AS1, OR2L3, IMPG2, PCNP, ARB2BP,
TRMT10C, RPL24, ZBTB11, PDCL3P4, LNP1, TOMM70, CDC50CP, TBC1D23, DRC8, TFG, ADSS2, ZBTB18, NID1, ZNF670, OR2M5, ZNF124, OR2B11, OR11L1, ZNF695, OR14A16, OR2L1P, LGALS8, HEPH, LOC255654, TFB2M,
CNST, CEP97, DESI2, NECTIN3-AS1, ZBED2, MIR567, TAGLN3, C3orf52, SLC9C1, GCSAM, TMPRSS7, CD200, CD200R1L, GTPBP8, CD200R1, SLC35A5, CCDC80, RMP64, BTLA, DRD3, ZNF80, QTRT2, CFAP44-AS1, RIOX2, GABRR3,
CRYBG3, ARL6, CPOX, NSUN3, DHFR2, STX19, GAP43, GREM2, ZP4, LOC100130331, MIR4446, SPICE1, USF3, SIDT1, NAA50, ATP6V1A, SENP7, SCCPDH, TMEM45A, NIT2, RETNLB, SPMIP3, ZNF670-ZNF695, OR2T12, OR2T33,
OR14C36, OR2M7, OR2T6, OR2T1, TRIM58, OR2M4, OR2M3, OR2M2, MTR, NXPE3, NFKBIZ, ZPLD1, LOC152225, NECTIN3, CD96, PLCXD2, PHLDB2, ABHD10, MIR4796, MIR568, TIGIT, LINC00636, MIR3123, PROS1, LINC00635,
BBX, CCDC54, MIR3921, DCBLD2, HHLA2, CIP2A, DZIP3, COL8A1, TRAT1, LOC339529, IFT57, CEP170, OR2T4, ZDHHC23, CCDC191, ZBTB20-AS1, ARL13B, LINC00882, WDR64, CBLB, CHRM3, CD47, CATSPERE, ATG3, CFAP44,
ABI3BP, MORC1, MYH15, OR2G6, SDCCAG8, OR14I1, OR2T29, MIR3134, ALCAM, BOC, SERAC1, LYPD8, GTF2H5, ADGRG7, EPHA6, QTGAL, GRAMD1C, SYNJ2-IT1, CMSS1, FILIP1L, SNX9, PGBD2, PHF13, THAP3, DYNLT1,
MIR3918, SYTL3, MYO3B, OSTCP1, DNAJC11, ZNF692, ZNF672, MIR3124, SYNJ2, TMEM181, TAS1R1, EZR, TAGAP, LRRN1, CNTN4-AS2, GPR137B, LINC01347, BHLHE40, VAMP3, SLC45A1, LOC284661, SOD2, GABBR2, TRNT1, GUCA1C,
ACTN2, RSPH3, POU1F1, CHMP2B, MIR4795, HTR1F, C3orf38, ZNF654, MIR4689, SH3BP5L, NFIA, MIR4790, EDEM1, BHLHE40-AS1, UTS2, USH2A, CRBN, EGOT, NOL9, PLEKHG5, TNFRSF25, FNDC1, MIR4252, HES2, ESPN,
VGLL3, CGGBP1, RPL22, RNF207, HES3, GPR153, MIR4417, LINC02901, AGMO, ARL8B, TNFRSF9, PARK7, IL5RA, XYLT1, ZBTB48, ICMT, PER3, KCNAB2, ERRFI1, CHD5, KLHL21, TULP4, TMEM52, CALML6, THSD7B,
ACOT7, GABRD, OR2L13, HES5, PLCH2, SKI, FAAP20, PLD5, POMZP3, LOC100133091, SETMAR, RERE, SUMF1, RGS7, TTC34, MMEL1, NPHP4, RER1, PEX10, LOC100129534, PRXL2B, AKT3, PANK4, OR2T34, MIR551A,
MIR4251, PRDM16-DT, ACTRT2, LOC115110, OR2T35, TPRG1L, WRAP73, RYR2, OR2T5, TNFRSF14, SMIM1, GFOD3P, C1orf174, LRRC47, LINC01134, LINC01346, DFFB, LMCD1-AS1, SHLD2P3, MEGF6, CCDC27, ARHGEF16, CFAP74, MORN1, LSAMP,
CEP104, BORCS5, TP73, ZBTB20

Set: SUDHL4
cell line derived from haematopoietic_and_lymphoid_tissue (Cancer Cell Line Encyclopedia)
